# regulation of endosome size

Organism: Sus scrofa
Source: Gene Ontology annotations
Aspect: biological process
Evidence codes: IEA electronic annotation

Any process that modulates the volume of an endosome, a membrane-bounded organelle that carries materials newly ingested by endocytosis.

Genes annotated directly (1):
- RAB5A (RAB5A, member RAS oncogene family): involved in, IEA

Identifier: GO:0051036
Parent terms: is a regulation of vesicle size
